Organism: Drosophila melanogaster
Source: FlyEnrichr library GO Biological Process 2018
Set type: genes annotated to a Gene Ontology biological process

Genes (20):
colt Chc Zyx knk crb kkv Nsf2 Hr78 crim Vha13 ppk11 Vha26 ppk28 TSG101 pck ppk19 Nach bark wat wus

Gene set: liquid clearance, open tracheal system (GO:0035002)
